Cyclin-dependent kinase (CDK)
Therapeutic Target Database, clinical trial target

Synonyms: Cyclin dependent kinase

Drugs by highest clinical status
Phase 2: Flavopiridol (inhibitor); R-roscovitine (inhibitor)
Phase 1/2: TG02 (inhibitor)
Phase 1: PF-06873600 (inhibitor)
Patented: Purine derivative 4 (inhibitor); Indole-based analog 12 (inhibitor); PMID26161698-Compound-10 (inhibitor); PMID26161698-Compound-44 (inhibitor)
Investigative: BS-194 (inhibitor)
